flavonol metabolic process
Arabidopsis thaliana, Gene Ontology annotations

The chemical reactions and pathways involving flavonols, a member of a class of vascular pigments formed by consecutive oxidative processes from the flavonoid intermediates flavanones and dihydroflavonols. Flavonols are the most widespread of the flavonoids and have a wide array of physiological activities.

Identifier: GO:0051554
Synonyms: flavonol metabolism
Parent terms: is a flavone metabolic process
Child terms with annotated genes: flavonol biosynthetic process (25)
Aspect: biological process
Evidence codes: IMP mutant phenotype

Genes annotated directly (1):
- CYP705A5 (cytochrome P450, family 705, subfamily A, polypeptide 5): acts upstream of or within, IMP PMID:23284057

Further genes annotated to more specific terms (25):
UGT78D1, FLS3, UGT73C6, MYB12, RHM1, MYB11, FLS6, UGT73B5, AT5G17040, OMT1, UGT78D2, UGT73B3, FLS4, UGT73B2, RHM3, MYB111, AT1G06000, FLS1, UGT78D3, MUM4, AT2G22960, UGT73B4, FLS5, UGT73B1, FLS2
